GO term: microtubule plus-end
Species: Candida dubliniensis CD36
Database: Gene Ontology annotations
Description: The growing (plus) end of a microtubule. In vitro, microtubules polymerize more quickly at the plus end than at the minus end. In vivo, microtubule growth occurs only at the plus end, and the plus end switches between periods of growth and shortening, a behavior known as dynamic instability.
Identifier: GO:0035371
Synonyms: growing microtubule plus end; microtubule plus end
Parent terms: is a microtubule end
Child terms with annotated genes: cytoplasmic microtubule plus-end (3)
Aspect: cellular component
Evidence codes: IEA electronic annotation

Genes annotated directly (1):
- KAR3 (Kar3p): located in, IEA

Further genes annotated to more specific terms (3):
- CD36_34770 (uncharacterized protein)
- KIP2 (Kip2p)
- CD36_87640 (uncharacterized protein)
